Organism: Homo sapiens
Source: Gene Ontology annotations
Aspect: biological process
Evidence codes: IDA direct assay; IEA electronic annotation; IMP mutant phenotype; ISS sequence or structural similarity; NAS non-traceable author statement

Genes annotated directly (8):
- CLPB (ClpB family mitochondrial disaggregase): involved in, IMP PMID:34115842; IMP PMID:34140661
- BAP1 (BRCA1 associated deubiquitinase 1): involved in, IEA
- CEBPA (CCAAT enhancer binding protein alpha): involved in, ISS; IEA
- SRP54 (signal recognition particle 54): involved in, IMP PMID:28972538
- CBFA2T3 (CBFA2/RUNX1 partner transcriptional co-repressor 3): acts upstream of or within, IDA PMID:15231665
- KDM1A (lysine demethylase 1A): involved in, IEA
- CEBPE (CCAAT enhancer binding protein epsilon): involved in, IMP PMID:10359588
- CSF3 (colony stimulating factor 3): involved in, NAS PMID:15664994

Further genes annotated to more specific terms (8):
- TAL1
- STAT5A (signal transducer and activator of transcription 5A)
- GATA2 (GATA binding protein 2)
- LBR (lamin B receptor)
- LEF1 (lymphoid enhancer binding factor 1)
- JAGN1 (jagunal vesicle mediated transporter 1)
- GATA1 (GATA binding protein 1)
- LYN (LYN proto-oncogene, Src family tyrosine kinase)

GO term: granulocyte differentiation
The process in which a myeloid precursor cell acquires the specialized features of a granulocyte. Granulocytes are a class of leukocytes characterized by the presence of granules in their cytoplasm. These cells are active in allergic immune reactions such as arthritic inflammation and rashes. This class includes basophils, eosinophils and neutrophils.
Identifier: GO:0030851
Synonyms: granulocyte cell differentiation
Parent terms: is a myeloid leukocyte differentiation
Child terms with annotated genes: basophil differentiation (2); eosinophil differentiation (4); neutrophil differentiation (4)
